Organism: Homo sapiens
Source: CellMarker 2.0
Tissue: Lung
Condition: Lung Adenocarcinoma

Marker genes (1):
- FCER1A (Fc epsilon receptor Ia): review (PMID 33783985)

Cell type: Langerhans cell, Lung, Lung Adenocarcinoma
Cell Ontology: CL:0000453
Papers: Landscape and dynamics of single tumor and immune cells in early and advanced-stage lung adenocarcinoma. Clinical and translational medicine 2021 (PMID 33783985)
